Organism: Homo sapiens
Source: HGNC gene groups

Members (2):
- DESI1 (desumoylating isopeptidase 1)
- DESI2 (desumoylating isopeptidase 2)

Gene group: Desumoylating isopeptidases (DESI)
References: PMID:22370726.
Identifier: HGNC group 986
Parent terms: subgroup of Desumoylases
